# polysaccharide catabolic process

Organism: Saccharomyces cerevisiae S288C
Source: Gene Ontology annotations
Aspect: biological process
Evidence codes: IEA electronic annotation

The chemical reactions and pathways resulting in the breakdown of a polysaccharide, a polymer of many (typically more than 10) monosaccharide residues linked glycosidically.

Genes annotated directly: involved in, IEA (4):
EGH1, EXG1, EXG2, SPR1

Further genes annotated to more specific terms (16):
- ATG12 (Atg12p)
- ATG18 (phosphoinositide binding protein ATG18)
- ATG2 (Atg2p)
- ATG21 (Atg21p)
- ATG3 (Atg3p)
- ATG45 (Atg45p)
- GDB1 (bifunctional 4-alpha-glucanotransferase/amylo-alpha-1,6-glucosidase)
- GPH1 (glycogen phosphorylase)
- HSV2 (phosphatidylinositol-3,5-bisphosphate binding protein HSV2)
- MRX18 (17-beta-hydroxysteroid dehydrogenase-like protein)
- PGM1 (phosphoglucomutase PGM1)
- PGM2 (phosphoglucomutase PGM2)
- PGU1 (endo-polygalacturonase)
- SGA1 (glucan 1,4-alpha-glucosidase)
- SNX4 (Snx4p)
- SUC2 (beta-fructofuranosidase SUC2)

Identifier: GO:0000272
Synonyms: polysaccharide breakdown; polysaccharide catabolism; polysaccharide degradation
Parent terms: is a polysaccharide metabolic process; is a macromolecule catabolic process; is a carbohydrate catabolic process
Child terms with annotated genes: glucan catabolic process (17); fructan catabolic process (1); pectin catabolic process (1)
